microRNA set: wide pore channel activity (GO:0022829)
Species: Mus musculus
Database: miEAA, GO Annotations indirect mature

microRNAs (5):
mmu-miR-10a-5p mmu-miR-10b-5p mmu-miR-129-5p mmu-miR-504-5p mmu-miR-686
